GO term: cortical granule
Species: Xenopus laevis
Database: Gene Ontology annotations
Description: A secretory vesicle that is stored under the cell membrane of an egg. These vesicles fuse with the egg plasma membrane as part of egg activation and are part of the block to polyspermy.
Identifier: GO:0060473
Parent terms: is a secretory granule
Aspect: cellular component
Evidence codes: IEA electronic annotation

Genes annotated directly: located in, IEA (13):
astl2g.L, calr.S, tll2l.L, myh9.S, astl2d.3.L, astl2e.2.L, astl3c.L, myh9.L, astl2d.L, astl2b.L, calr3.L, hexb.L, calr.L
